# Pleural mesothelioma

Organism: Homo sapiens
Source: Orphanet rare diseases and associated genes

A rare, aggressive respiratory tumor arising from mesothelial cells of the pleura characterized by chest pain, dyspnea, cough and fatigue. It is strongly associated with asbestos exposure and typically develops after a long latency period (20-40 years). It usually presents as a diffuse invasive tumor but may also occur as a localized mass or as pleural mesothelioma in situ, a preinvasive lesion confined to the pleural surface.

Associated genes (1):
- BAP1 (BRCA1 associated deubiquitinase 1): disease-causing germline mutation(s), PMID:27181379

Identifier: ORPHA:50251
Parent terms: is a Rare bronchopulmonary and pleural cavity tumors
